Disease: congenital myopathy 23
Species: Xenopus tropicalis
Database: Alliance of Genome Resources disease annotations
Description: A congenital myopathy that has material basis in heterozygous mutation in the TPM2 gene on chromosome 9p13.
Identifier: DOID:0110932
Synonyms: CAP myopathy, TPM2-related; CMYO23; NEM4; nemaline myopathy 4; nemaline myopathy 4, autosomal dominant; nemaline myopathy caused by mutation in the tropomyosin 2 gene
Parent terms: is a autosomal dominant disease; is a congenital myopathy
Evidence codes: IEA electronic annotation

Associated genes (1):
- tpm2 (tropomyosin 2): implicated via orthology, IEA based on TPM2 (Hsa)
